GO term: glutamate binding
Species: Escherichia coli K-12
Database: Gene Ontology annotations
Description: Binding to glutamate, the anion of 2-aminopentanedioic acid.
Identifier: GO:0016595
Synonyms: glutamic acid binding
Parent terms: is a amino acid binding; is a carboxylic acid binding
Aspect: molecular function
Evidence codes: IDA direct assay; IPI physical interaction

Genes annotated directly (1):
- gltI (glutamate/aspartate ABC transporter periplasmic binding protein): enables, IPI with L-glutamate(1-) PMID:1091635; IPI with L-glutamate(1-) PMID:236016

Complexes and other annotated entities (1):
- Glutamate dehydrogenase complex: enables, IDA PMID:23879525
